Organism: Macaca mulatta
Source: Gene Ontology annotations
Aspect: molecular function
Evidence codes: IBA biological aspect of ancestor; IEA electronic annotation

Genes annotated directly (1):
- NT5C2 (5'-nucleotidase, cytosolic II): enables, IEA; IBA

GO term: nucleoside phosphotransferase activity
Catalysis of the reaction: a nucleotide + a 2'-deoxynucleoside = a nucleoside + a 2'-deoxynucleoside 5'-monophosphate.
Identifier: GO:0050146
Parent terms: is a phosphotransferase activity, alcohol group as acceptor; is a nucleobase-containing compound kinase activity
